abnormal presacral vertebrae morphology
Mus musculus, Mouse Genome Informatics, Mammalian Phenotype annotations of single-gene genotypes

any structural anomaly of the vertebrae anterior to the sacrum

Identifier: MP:0000459
Parent terms: is a abnormal vertebrae morphology
Child terms with annotated genes: decreased presacral vertebrae number (49); increased presacral vertebrae number (17); abnormal thoracic vertebrae morphology (117); abnormal cervical vertebrae morphology (133); abnormal lumbar vertebrae morphology (131); decreased bone mineral density of presacral vertebrae (4); increased bone mineral density of presacral vertebrae (5)

Genes whose perturbation gives this phenotype (2):
- Lx (luxate): Lx/Lx PMID:24539709
- dm (diminutive): dm/dm

Further genes annotated to more specific terms (249):
Hoxc9, Dh, Pax1, Phc1, Dchs1, Efna1, Hotair, R3hdm1, Hoxa5, Mecom, Arl4d, Tnf, Cdx4, Gsc, Zbtb40, Dact1, Pgap1, Tapt1, Hoxc6, Psen1, Mta1, Pcgf2, Tenm4, H13, Scube3,
Polr1e, Stx8, Hs2st1, Scn8a, Cdx2, Lmo4, Hoxb, Bmi1, Dvl2, Pbxip1, Msgn1, Rps7, Fbn1, Rara, us, Gt(ROSA)26Sor, Hoxd8, Rgsc498, Foxc1, tk, Rgsc987, Tfap4, Mirc1, Asxl1, Mtf2,
Dll3, Hoxb3, Hoxc8, Bmp7, Hoxb6, Fst, Dnmt3b, Bmal1, Acvr1, E2f6, Ptk7, Rai1, Fgfr2, Chtop, Idua, Lrp5, Spp1, Lfng, Noto, Asap1, Kmt2a, Sost, Nell1, Pyy, Prrx1,
Ski, Usp42, Sgo1, Sema3a, Sf3b1, Pnn, Btg2, Ltbp3, Fshr, Asxl2, Hoxd9, Sp3, Mesp2, Sh3pxd2a, Rpl24, Hoxb5, Tbx1, Dll1, Cdx1, Hvf, Six1, Shh, Ift140, Rgsc776, Hoxa9,
Nkx3-2, Slc6a5, Kat2a, Tcf15, Zc3hc1, Hoxd3, Slc35a3, Usp14, Pkdcc, Vrtn, Rarb, Hoxa10, Igf2, Rnf2, Suz12, Bolt, Pgap4, Sp8, Ppp5c, kkt, Col2a1, Chrd, Ky, Rarg, Fgfr1,
Fgfrl1, Pds5a, Tshz1, Sox5, Hoxd4, Wbp11, mea, Lmnb1, Fkbp8, smc, Tnfsf14, Dema1, Smarcad1, Jsr, Qrfpr, Hoxa11, Rbm22, Sumf1, Pcsk5, Hoxa4, Fstl1, Cdk10, Psip1, Rgsc955, Wnt9a,
Myoz1, Mir196a-2, Phf20, Rgsc906, Hoxa6, Eya1, Ndc1, Hoxc10, Zmpste24, rh, Hoxc4, Tm4sf19, Acvr2b, Rab33b, Deaf1, Cert1, Phc2, Tert, Mbtd1, Nrarp, Col10a1, Hoxb2, Myf5, Kmt5b, Bmper,
Hoxa3, Scmh1, Dhrs3, Axin1, Pcgf6, Hoxb8, Wnt3a, Bmp5, Ripply1, Hells, Aspa, Cyp26a1, Rpl38, Gnai3, Kat6a, Pdgfra, Bmp4, Mir196b, Npr2, sb, Dbf, Ndrg2, sno, Cpap, Nacc1,
Dscc1, Ring1, Tbx15, Flnb, Lrp6, Hoxd, Brdt, Rgsc576, Dnm3os, Poc1a, Zbtb16, Chd7, Hyal2, Cbx2, Pik3cb, Tbx18, Hoxb4, Lasp1, Hoxd11, Tbx6, Dusp4, T, Sox11, Fgfr3, sc,
Dmrt2, Cacna1s, Twsg1, Sf3b4, Tacc3, Wfikkn1, Myf6, Gsk3a, Wnt7a, Ror2, Spns2, Npr3, Atpaf2, Polb, Hoxd1, Akap9, Mllt3, Ccn2, Hoxc, Fat4, Tasp1, Gdf11, Cirsr, Chuk
